microRNA set: Mbtd1
Species: Mus musculus
Database: miEAA, NPInter mature

microRNAs (44):
mmu-miR-10a-3p, mmu-miR-1187, mmu-miR-1198-5p, mmu-miR-133a-3p, mmu-miR-133b-3p, mmu-miR-135a-1-3p, mmu-miR-15b-3p, mmu-miR-181d-5p, mmu-miR-1897-3p, mmu-miR-1905, mmu-miR-191-3p, mmu-miR-1934-5p, mmu-miR-1a-3p, mmu-miR-205-5p, mmu-miR-206-3p, mmu-miR-25-3p, mmu-miR-294-3p, mmu-miR-32-5p, mmu-miR-33-3p, mmu-miR-361-5p, mmu-miR-363-3p, mmu-miR-367-3p, mmu-miR-369-3p, mmu-miR-374b-3p, mmu-miR-466a-3p,
mmu-miR-466b-3p, mmu-miR-466c-3p, mmu-miR-466d-3p, mmu-miR-466e-3p, mmu-miR-466k, mmu-miR-541-5p, mmu-miR-592-5p, mmu-miR-6349, mmu-miR-6382, mmu-miR-669a-5p, mmu-miR-669d-5p, mmu-miR-671-3p, mmu-miR-694, mmu-miR-743a-3p, mmu-miR-743b-3p, mmu-miR-879-3p, mmu-miR-881-3p, mmu-miR-92a-3p, mmu-miR-92b-3p
